Organism: Mus musculus
Source: Gene Ontology annotations
Aspect: molecular function
Evidence codes: IBA biological aspect of ancestor; IDA direct assay; IEA electronic annotation; ISO sequence orthology; ISS sequence or structural similarity

Genes annotated directly (16):
- Cybb (cytochrome b-245, beta polypeptide): enables, IBA
- Mical2 (microtubule associated monooxygenase, calponin and LIM domain containing 2): enables, IDA PMID:23927065
- Nox4: enables, IEA; ISS; IBA; ISO
- Fmo9 (flavin containing monooxygenase 9): enables, IEA
- Duox1: enables, IEA; ISS; IBA; ISO
- Txnrd1 (thioredoxin reductase 1): enables, ISO
- Cyb5r4 (cytochrome b5 reductase 4): enables, IEA; ISO
- Nox3: enables, IBA
- Fmo13 (flavin containing monooxygenase 13): enables, IEA
- Pyroxd1 (pyridine nucleotide-disulphide oxidoreductase domain 1): enables, ISS; IEA; ISO
- Kmo (kynurenine 3-monooxygenase): enables, ISS; IEA; ISO
- Fmo5 (flavin containing monooxygenase 5): enables, IEA; ISS; ISO
- Aifm1 (apoptosis-inducing factor, mitochondrion-associated 1): enables, IDA PMID:21467298; IBA; ISO
- Duox2: enables, IEA; IBA; ISO
- Nox1: enables, IBA; ISO
- Mical1 (microtubule associated monooxygenase, calponin and LIM domain containing 1): enables, IEA; ISS; ISO

Complexes and other annotated entities (1):
- DUOX1-DUOXA1 dual oxidase complex: enables, IDA PMID:32929281

GO term: NAD(P)H oxidase H2O2-forming activity
Catalysis of the reaction: NAD(P)H + H+ + O2 = NAD(P)+ + H2O2.
Identifier: GO:0016174
Parent terms: is a oxidoreductase activity, acting on NAD(P)H, oxygen as acceptor
